Myod1 (myogenic differentiation 1)
Mus musculus, DoRothEA

Confidence scale: A (highest, curated) to E (lowest, predicted from motifs or co-expression)

Confidence C, positive mode of regulation (46):
Acacb, Actc1, Adcy9, Arhgap10, Boc, Brd4, Cuedc1, Des, Dip2c, Ece1, Exoc4, Fmn1, Frmd3, Fyn, Hdac4, Igf2r, Itgb5, Kalrn, Kcnj15, Kcnma1, Kif1a, Limch1, Mdga1, Med15, Megf10,
Mthfd1l, Niban2, Pepd, Plekha6, Ppm1h, Prkch, Prr5, Prrc2b, Ralgds, Rara, Rbfox1, Septin9, Sh3pxd2a, Slc22a23, Svil, Synj2, Tacc2, Tbc1d1, Tmcc3, Zdhhc14, Zfat
